Pontocerebellar hypoplasia type 1
Homo sapiens, Enrichr library Rare Diseases AutoRIF ARCHS4 Predictions

Set type: genes associated with a disease
Resource: https://amp.pharm.mssm.edu/geneshot/

Genes (200):
MRPL21, RPF2, DCAF13, ATAD5, CKS1B, PSMD11, GTF2A2, LSM5, SUMO1, UBE2T, PARPBP, RFC4, ILF2, BIRC5, ESCO2, SUMO2, SET, MND1, TRIAP1, KPNA2, MRPL50, PSMB1, MRPL39, NUDT15, TIMM21,
SF3B6, DNTTIP2, PSMA4, CCT6A, MRPL22, CNIH4, NHP2, MRPL47, GMNN, MRPS10, SGO1, SNRPG, RPA3, BRIX1, PSMB6, GPN3, HMGB3, TMEM14B, CENPW, TFAM, XRCC2, NASP, CHAF1B, RAD51AP1, CCT2,
SNRPF, GINS1, ACAT2, HMGN3, CHEK2, SRP19, DGUOK, NME1, RAN, BTF3L4, MRPL42, SLIRP, HAT1, HDAC2, CCNB1, MORF4L1, GTF3C6, CACYBP, TRMT10C, HACD3, SKA1, EIF4E, H2AZ1, MSH2, RRM1,
NUP37, SRP9, ACTL6A, PSMD14, PAICS, TAF9, XRCC5, SRSF3, ENY2, PSMA3, EIF2S1, PSMB5, SMC3, CENPN, SRSF7, BEX3, PARK7, TOMM5, NPM1, PRDX3, SNRNP40, TIMCC, PSMC6, MAPK1IP1L, CSE1L,
SNU13, TMEM97, SNRPD2, LDHB, RPL26L1, MAGOHB, CENPK, PDHB, RNASEH2A, TATDN1, BCAS2, SARNP, RBM8A, RFC5, PDCD5, VBP1, PAK1IP1, CXADR, STRAP, PRPF40A, TXNDC17, CHEK1, SNRPD3, DNAJC8, AK6,
RPP30, GLMN, TIMM23, DNAJA1, MCM10, EXOSC7, SRP14, BUB3, BLM, NUDCD2, C11orf58, HPF1, MAD2L1, SNRPD1, CMSS1, BCCIP, NAE1, HELLS, METTL5, HAUS1, PTBP2, FKBP3, EEF1E1, CCT5, MRPL13,
CALM2, ZWILCH, SMN2, RO60, TPRKB, CDC123, LSM6, NUP107, SSBP1, COPS8, RTRAF, SKA2, OSTC, EXOSC9, CENPU, SPCS2, ZNF714, SRSF10, UBE2N, COPS3, MIS18A, MRPS17, HMGB1, UBE2V2, DPY30,
FANCL, TRIM59, NAA15, HNRNPDL, HNRNPR, POMP, UTP11, SKP1, SSB, GINS2, PCLAF, CCT8, LSM3, PPAT, NDUFB6, RFC3, SNRPA1, C17orf75, SNRPC, RBBP4, MRPS18C, SNRPE, PSMA2, LSM12, POLR3K
